congenital glutamine deficiency
Homo sapiens, Alliance of Genome Resources disease annotations

An amino acid metabolic disorder characterized by onset at birth of encephalopathy, lack of normal development, seizures, and hypotonia associated with variable brain abnormalities that has material basis in homozygous mutation in the GLUL gene on chromosome 1q25.3.

Identifier: DOID:0070544
Synonyms: CONGENITAL BRAIN DYSGENESIS DUE TO GLUTAMINE SYNTHETASE DEFICIENCY; GLND; Glutamine synthase deficiency, congenital systemic; Glutamine synthetase deficiency, congenital systemic
Parent terms: is a autosomal recessive disease; is a amino acid metabolic disorder
Evidence codes: IAGP association of genotype and phenotype

Associated genes (1):
- GLUL (glutamate-ammonia ligase): implicated, IAGP
